protein phosphatase 1 binding
Arabidopsis thaliana, Gene Ontology annotations

Binding to a protein phosphatase 1.

Identifier: GO:0008157
Parent terms: is a protein phosphatase binding
Aspect: molecular function
Evidence codes: IBA biological aspect of ancestor

Genes annotated directly (1):
- INH3 (inhibitor-3): enables, IBA
